negative regulation of axon extension involved in axon guidance (GO:0048843)
Homo sapiens, miEAA, GO Annotations indirect mature

microRNAs (404):
hsa-miR-548j-3p, hsa-miR-1264, hsa-miR-125b-5p, hsa-miR-6507-3p, hsa-miR-7977, hsa-miR-4490, hsa-miR-4482-3p, hsa-let-7i-5p, hsa-miR-4711-3p, hsa-miR-374b-5p, hsa-miR-23c, hsa-miR-6077, hsa-miR-6777-5p, hsa-miR-6873-3p, hsa-miR-1229-3p, hsa-miR-3198, hsa-miR-6768-5p, hsa-miR-1909-3p, hsa-miR-6514-3p, hsa-miR-6511b-5p, hsa-miR-548bb-3p, hsa-miR-519c-3p, hsa-miR-548n, hsa-miR-149-3p, hsa-miR-20b-5p,
hsa-miR-1250-3p, hsa-miR-4796-3p, hsa-miR-6811-3p, hsa-miR-4516, hsa-miR-4695-3p, hsa-miR-345-3p, hsa-miR-4633-3p, hsa-miR-4760-3p, hsa-miR-6878-5p, hsa-miR-4676-3p, hsa-miR-4500, hsa-miR-6515-3p, hsa-miR-3609, hsa-miR-329-3p, hsa-miR-5003-5p, hsa-miR-7849-3p, hsa-miR-6754-5p, hsa-miR-1271-3p, hsa-miR-6890-3p, hsa-miR-4755-5p, hsa-miR-544b, hsa-miR-4448, hsa-miR-4496, hsa-miR-581, hsa-miR-548x-3p,
hsa-miR-6791-5p, hsa-let-7b-5p, hsa-miR-1227-5p, hsa-miR-129-5p, hsa-miR-93-5p, hsa-miR-4286, hsa-miR-4709-3p, hsa-miR-6889-5p, hsa-miR-1914-5p, hsa-miR-4768-5p, hsa-miR-519d-3p, hsa-miR-513a-5p, hsa-miR-548d-3p, hsa-miR-6511b-3p, hsa-miR-4267, hsa-miR-5588-3p, hsa-miR-362-3p, hsa-miR-365a-5p, hsa-miR-6762-5p, hsa-miR-1301-3p, hsa-miR-670-5p, hsa-miR-128-1-5p, hsa-miR-214-3p, hsa-miR-4789-3p, hsa-miR-21-5p,
hsa-miR-548aw, hsa-miR-6736-3p, hsa-miR-1236-3p, hsa-miR-550a-5p, hsa-miR-3154, hsa-miR-6787-5p, hsa-miR-6132, hsa-miR-4287, hsa-miR-5011-5p, hsa-miR-4778-3p, hsa-miR-509-3-5p, hsa-miR-3926, hsa-miR-6731-5p, hsa-miR-4765, hsa-miR-190a-3p, hsa-miR-4434, hsa-miR-7159-3p, hsa-miR-520a-5p, hsa-miR-5088-3p, hsa-miR-4645-3p, hsa-miR-5590-3p, hsa-miR-6883-5p, hsa-miR-192-5p, hsa-miR-6892-3p, hsa-miR-6893-5p,
hsa-miR-548c-3p, hsa-let-7d-5p, hsa-miR-20a-5p, hsa-miR-4779, hsa-miR-3937, hsa-miR-6845-5p, hsa-miR-215-5p, hsa-miR-877-3p, hsa-miR-3973, hsa-miR-6862-3p, hsa-miR-6845-3p, hsa-miR-509-5p, hsa-miR-548ac, hsa-miR-216b-3p, hsa-miR-6813-5p, hsa-miR-126-5p, hsa-miR-525-5p, hsa-miR-548aj-5p, hsa-miR-129-2-3p, hsa-miR-6507-5p, hsa-miR-4319, hsa-miR-603, hsa-miR-374a-3p, hsa-miR-548ae-3p, hsa-miR-33b-5p,
hsa-miR-590-3p, hsa-miR-520g-3p, hsa-miR-4476, hsa-miR-6752-3p, hsa-miR-4728-5p, hsa-miR-629-3p, hsa-miR-16-5p, hsa-miR-6722-5p, hsa-miR-2053, hsa-miR-595, hsa-miR-6785-5p, hsa-miR-1-3p, hsa-miR-4441, hsa-miR-3617-3p, hsa-miR-302f, hsa-miR-202-3p, hsa-miR-579-3p, hsa-miR-320a-3p, hsa-miR-4659a-3p, hsa-miR-17-3p, hsa-miR-2114-5p, hsa-miR-484, hsa-miR-450b-5p, hsa-miR-5693, hsa-miR-6516-5p,
hsa-miR-381-3p, hsa-miR-4749-5p, hsa-miR-8064, hsa-miR-6809-3p, hsa-miR-103a-3p, hsa-miR-7113-3p, hsa-miR-4656, hsa-miR-6818-5p, hsa-miR-335-5p, hsa-miR-708-5p, hsa-miR-4534, hsa-miR-1307-3p, hsa-miR-6830-3p, hsa-miR-100-3p, hsa-miR-4755-3p, hsa-miR-320c, hsa-miR-550a-3-5p, hsa-miR-5088-5p, hsa-miR-323a-3p, hsa-miR-6716-5p, hsa-miR-3620-3p, hsa-miR-3139, hsa-miR-216a-5p, hsa-miR-6808-5p, hsa-miR-6811-5p,
hsa-miR-3714, hsa-miR-6833-3p, hsa-miR-92b-5p, hsa-miR-526b-3p, hsa-miR-3182, hsa-miR-3185, hsa-miR-8077, hsa-miR-4743-5p, hsa-miR-507, hsa-miR-940, hsa-let-7a-3p, hsa-miR-3927-5p, hsa-miR-361-5p, hsa-miR-30c-5p, hsa-miR-3913-3p, hsa-miR-142-5p, hsa-miR-635, hsa-miR-375-3p, hsa-miR-577, hsa-miR-4301, hsa-miR-30a-5p, hsa-miR-138-2-3p, hsa-miR-1288-3p, hsa-miR-5047, hsa-miR-4638-5p,
hsa-miR-1253, hsa-miR-6893-3p, hsa-let-7c-5p, hsa-miR-8085, hsa-miR-7158-3p, hsa-miR-4754, hsa-miR-4753-3p, hsa-miR-6500-5p, hsa-miR-6774-5p, hsa-miR-30d-5p, hsa-miR-106b-5p, hsa-miR-4722-5p, hsa-miR-6772-3p, hsa-miR-3646, hsa-miR-548ah-3p, hsa-miR-365b-5p, hsa-miR-8485, hsa-miR-300, hsa-miR-656-3p, hsa-miR-548aq-3p, hsa-miR-6787-3p, hsa-miR-138-5p, hsa-miR-27a-3p, hsa-miR-7702, hsa-miR-6741-3p,
hsa-miR-548x-5p, hsa-miR-19a-3p, hsa-miR-4289, hsa-miR-4433b-3p, hsa-let-7g-5p, hsa-miR-214-5p, hsa-miR-3145-3p, hsa-miR-6760-5p, hsa-miR-10b-3p, hsa-miR-892c-5p, hsa-miR-4666a-3p, hsa-miR-6812-3p, hsa-miR-4446-5p, hsa-miR-431-5p, hsa-miR-1468-3p, hsa-miR-548f-5p, hsa-miR-5696, hsa-miR-25-3p, hsa-miR-5196-3p, hsa-miR-5681a, hsa-miR-4294, hsa-miR-6852-5p, hsa-let-7e-5p, hsa-miR-660-3p, hsa-miR-1278,
hsa-miR-19b-3p, hsa-miR-5197-3p, hsa-miR-519a-3p, hsa-miR-130a-5p, hsa-let-7f-1-3p, hsa-miR-3199, hsa-miR-615-3p, hsa-miR-18a-3p, hsa-let-7f-5p, hsa-miR-6083, hsa-miR-4268, hsa-miR-6514-5p, hsa-miR-580-3p, hsa-miR-2276-5p, hsa-miR-642a-5p, hsa-miR-23a-3p, hsa-miR-7162-3p, hsa-miR-4772-3p, hsa-miR-526b-5p, hsa-miR-203a-3p, hsa-miR-4270, hsa-let-7b-3p, hsa-miR-4469, hsa-miR-4477a, hsa-miR-548q,
hsa-miR-4747-5p, hsa-miR-2276-3p, hsa-miR-4524b-3p, hsa-miR-193b-3p, hsa-miR-873-5p, hsa-miR-628-5p, hsa-miR-8052, hsa-miR-7844-5p, hsa-miR-4659b-3p, hsa-miR-197-3p, hsa-miR-3179, hsa-miR-1277-5p, hsa-miR-548ah-5p, hsa-miR-452-5p, hsa-miR-1470, hsa-miR-125a-5p, hsa-miR-520h, hsa-miR-98-5p, hsa-miR-3672, hsa-miR-1908-5p, hsa-miR-7-5p, hsa-miR-548am-3p, hsa-miR-4635, hsa-miR-1468-5p, hsa-miR-185-3p,
hsa-miR-33a-5p, hsa-miR-7515, hsa-miR-6511a-3p, hsa-miR-107, hsa-miR-519b-3p, hsa-miR-3679-3p, hsa-miR-6784-3p, hsa-miR-557, hsa-miR-3622b-5p, hsa-miR-3662, hsa-miR-6165, hsa-miR-128-2-5p, hsa-miR-4309, hsa-miR-1289, hsa-miR-6499-3p, hsa-miR-6834-3p, hsa-miR-129-1-3p, hsa-let-7a-5p, hsa-miR-98-3p, hsa-miR-370-3p, hsa-miR-4433a-3p, hsa-miR-23b-3p, hsa-miR-8055, hsa-miR-548h-3p, hsa-miR-8068,
hsa-miR-6878-3p, hsa-miR-7156-3p, hsa-miR-4685-3p, hsa-miR-4706, hsa-miR-3124-3p, hsa-miR-4506, hsa-miR-548z, hsa-miR-122-3p, hsa-miR-4766-5p, hsa-miR-4714-3p, hsa-miR-6770-5p, hsa-miR-4284, hsa-miR-1225-5p, hsa-miR-605-3p, hsa-miR-504-5p, hsa-miR-4667-3p, hsa-miR-548g-5p, hsa-miR-320e, hsa-miR-106a-5p, hsa-miR-548aj-3p, hsa-miR-892c-3p, hsa-miR-6749-3p, hsa-miR-147a, hsa-miR-144-3p, hsa-miR-4418,
hsa-miR-30e-5p, hsa-miR-203b-3p, hsa-miR-6722-3p, hsa-miR-17-5p, hsa-miR-361-3p, hsa-miR-5006-3p, hsa-miR-4292, hsa-miR-1304-3p, hsa-miR-4699-3p, hsa-miR-496, hsa-miR-6832-3p, hsa-miR-6771-3p, hsa-miR-3680-3p, hsa-miR-223-3p, hsa-miR-222-5p, hsa-miR-4793-5p, hsa-miR-5703, hsa-miR-27b-3p, hsa-miR-664a-3p, hsa-miR-589-3p, hsa-miR-4732-3p, hsa-miR-1911-5p, hsa-miR-320b, hsa-miR-320d, hsa-miR-6864-3p,
hsa-miR-4682, hsa-miR-4693-3p, hsa-miR-6817-3p, hsa-miR-6085, hsa-miR-4429, hsa-miR-664b-3p, hsa-miR-153-5p, hsa-miR-3941, hsa-miR-1247-3p, hsa-miR-204-5p, hsa-miR-4303, hsa-miR-218-5p, hsa-miR-4279, hsa-miR-30b-5p, hsa-miR-6836-5p, hsa-miR-28-5p, hsa-miR-5196-5p, hsa-miR-3180-5p, hsa-miR-3202, hsa-miR-193a-3p, hsa-miR-4643, hsa-miR-7110-3p, hsa-miR-4458, hsa-miR-6876-5p, hsa-miR-3529-3p,
hsa-miR-6867-3p, hsa-miR-663a, hsa-miR-211-5p, hsa-miR-8082
